Pathway: BIOCARTA_IRES_PATHWAY
Species: Homo sapiens
Database: MSigDB C2, Enrichment Map gene sets

Genes (6):
EIF3A, EIF4A1, EIF4A2, EIF4E, EIF4G1, EIF4G2
